microRNA set: mir-4283
Species: Homo sapiens
Database: miEAA, miRBase Family precursor

microRNAs (2):
- hsa-mir-4283-2
- hsa-mir-4283-1
